Cell type: ESR1+ circular smooth muscle cell, urethra female
Species: Homo sapiens
Database: Human Reference Atlas ASCT+B tables
Located in: stromal cell of female urethra
Organ: urethra female
References: DOI: 10.1002/path.5751

Gene markers (3):
- ACTA2 (actin alpha 2, smooth muscle)
- ESR1 (estrogen receptor 1)
- KCNH7 (potassium voltage-gated channel subfamily H member 7)
